Organism: Homo sapiens
Source: ChEA3 tissue library, upper GI
Content: genes co-expressed with the factor in samples of this tissue

Co-expressed genes (300):
PHF24, IGFN1, FLVCR2, KIF28P, AC136612.1, F11, XKR7, RPL23AP18, AGAP9, RP11-574E24.3, LINC00674, STAC3, LAT, RP3-399J4.2, RPL6P7, SAA2, OR7E29P, RPS27P27, AL132640.1, LILRA2, MDM2, RPL30P4, UBA52P8, SEC16B, GLUD1P2,
DCST1, PRDM14, RP11-256K7.1, C3orf86P, HMGB3P20, AGAP10P, BACE1, NFATC3, CHMP4A, FDPSP3, ABCB4, AMZ1, GID4, LRRC77P, UBE2Q2P1, TEN1, OR7E46P, HESX1, SIGLEC14, ACTN3, AC073551.1, RPL30P12, MDC1, IRAK4, GLUD1P6,
AP003419.11, ANKRD30BP1, TMED7-TICAM2, SPDYE15, LRTM2, BX004987.1, RP11-605P22.1, SLC38A3, APIP, OTP, CHFR, CRISP1, ZNF518A, CTC-312O10.2, RP11-265D19.6, RPSAP65, RPS17P14, RP11-1223D19.1, CCDC179, PRL, HNRNPCL1, OR6F1, UGT2B4, PZP2P, RP11-252O18.3,
LRRC74BNL, RP11-151H2.3, RP11-35D5.4, MYOM3, AF011889.5, NLRP14, AC000081.2, SCAMP1, RP11-506B6.7, AF001550.9, SEC22B, LY6L, MYBPC1, RP11-132M7.2, PRAC2, XX-FW81066F1.2, UGT2B7, RP11-440I14.4, ZNF761, NBPF5P, FAM238A, MRPS31P4, KRTAP5-2, TNNI3K, FRG2KP,
MTATP6P29, C3orf85, RP11-407N8.4, YWHAEP3, DPPA2P4, OOSP1, HSFY2, RBMY2CP, RBMY2DP, PFN1P10, AC114737.3, FAM90A12, ANTXRLP1, AC007272.3, UMOD, RP11-231I13.2, CTD-2285G11.1, BMS1P21, RP11-96A1.4, RP11-1036E20.7, AP005242.1, CYP4A26P, DEFB109B, AC068831.11, RBMY2BP,
RP11-403I13.4, PPP1R2P1, CSPG4P5, RP11-393I2.2, AC131097.4, DRC11L, RP11-23J9.6, CEACAM20, RPL29P23, NIPA2P1, AC003958.1, KRT41P, OR7E28P, TRBV27, RP11-193F5.4, AC004381.8, TMSB4XP6, RP11-645C24.4, RP11-403I13.9, HHATL, OR5BT1P, RP11-84A14.6, RPL11P5, DEFB109A, WHR1B,
GKN3P, RP11-15B24.3, RP11-58C22.1, AQP2, AC007389.1, RP11-369J21.13, OR5BK1P, PTCHD3P1, SIGLEC22P, TRGV1, RP11-1221G12.2, RP3-511B24.5, ACOT6, TRGV4, OR52V1P, GPR79P, PPP1R2, RP11-454P7.3, PARP1P2, PARP4P3, C5orf67, GRIFIN, TTN, RP11-702H23.2, RP11-69H7.2,
CYP2G1P, CLDN34, RP11-141C7.5, CH17-478G19.2, FDPSP8, ANKRD34C, TUBA3E, SAA4, AL450992.6, MT1DP, TRGV2, CCND2P1, RP1-172N19.1, REG3G, OR6E1P, AC010642.2, RP11-402G3.3, ANTXRL, MT1CP, TRAJ53, RBMY2AP, UBE2L2, AC096579.13, TRAJ54, RP11-885B4.2,
RP11-119F19.4, CLSTN2, IGHGP, PGBD4P3, OR8B10P, CACNA1S, PDZK1P1, RP11-392E22.5, ANKRD20A17P, OR1H1P, RP11-157L3.6, XXBAC-BPG32J3.20, RP11-690I21.3, SFTA3, RP11-303G3.6, RP4-614O4.11, SAA2-SAA4, UBE2Q2P11, PPP1R2P2, RP11-402G3.5, RP11-23J9.7, IGKJ2, RP11-12A20.11, CTD-2547E10.6, TSSK1B,
IFITM4P, IMPA1P1, TSSK2, OR8T1P, RP13-228J13.10, ACSM5, BP-2171C21.2, RP3-466I7.1, AGAP13P, AC144568.4, AC018804.6, AC055876.1, RNY4P13, LDC1P, MYOT, MED28P7, RP11-100G15.12, MRPS6P2, SNX18P26, IGKJ1, RP13-210D15.9, RP6-24A23.6, PKD1L3, RP11-506K19.1, PCBP2P1,
GOLGA8M, RP11-274B21.13, PINK1, TRGV3, AKR1C8, RP11-474N8.9, RP13-210D15.4, ITIH4, RP11-111F5.5, MYH7, RP11-403P17.5, NBPF7P, FAM25G, HPD, AC073464.7, ENPP7P3, CRP, RP11-613H2.1, RP11-119J18.1, NUP210P3, SPATA20P1, RP11-192N10.2, KRT37, ANKRD18CP, IGKV1D-33,
PRSS51, TRPV5, HCG22, UBE2L4, RP11-73B2.6, RP11-262H14.11, AP002884.2, RPL7P50, DDIT4L, RP11-106M3.2, SYT14P1, RP5-1173I20.1, RP11-236F9.2, FAM187B2P, CYP4F25P, RP11-184J23.2, RP11-424E7.6, HCG27, SLC6A21P, BMS1P7, HMGN2P27, XXBAC-BPG181B23.6, RP11-404P21.9, CH507-152C13.3, MAGEB17

Transcription factor: ZNF813 (zinc finger protein 813)
